PHENOTHIAZINE
Homo sapiens, Probes & Drugs

Targets (26):
- MEN1 (menin 1): biochemical pActivity 4.6
- MAPT (microtubule associated protein tau): biochemical pActivity 4.78
- RORC (RAR related orphan receptor C): biochemical pActivity 4.9
- HTR2C (5-hydroxytryptamine receptor 2C): cellular pActivity 5.79
- ACHE (acetylcholinesterase (Yt blood group)): biochemical pActivity 5.14
- PTGS2 (prostaglandin-endoperoxide synthase 2): cellular pActivity 6.03
- BCHE (butyrylcholinesterase): biochemical pActivity 5.24
- ALOX5 (arachidonate 5-lipoxygenase): cellular pActivity 5.85
- SLC6A3 (solute carrier family 6 member 3): cellular pActivity 4.78
- CYP3A4 (cytochrome P450 family 3 subfamily A member 4): biochemical pActivity 4.5
- NOX1 (NADPH oxidase 1): cellular pActivity 6.44
- CYP1A2 (cytochrome P450 family 1 subfamily A member 2): cellular pActivity 7.8
- POLB (DNA polymerase beta): biochemical pActivity 4.05
- KMT2A (lysine methyltransferase 2A): biochemical pActivity 4.6
- ALOX15 (arachidonate 15-lipoxygenase): biochemical pActivity 5.2
- PTGS1 (prostaglandin-endoperoxide synthase 1): cellular pActivity 6.03
- ADORA3 (adenosine A3 receptor): cellular pActivity 4.72
- SNCA (synuclein alpha): cellular pActivity 4.58
- MAOA (monoamine oxidase A): cellular pActivity 6.23
- SLC6A2 (solute carrier family 6 member 2): cellular pActivity 6.34
- GAA (alpha glucosidase): biochemical pActivity 4.75
- ALOX12 (arachidonate 12-lipoxygenase, 12S type): biochemical pActivity 4.65
- SIGMAR1 (sigma receptor chaperone 1): biochemical pActivity 8.37
- LEF: biochemical pActivity 4.8
- TMEM97 (transmembrane protein 97): biochemical pActivity 5.83
- CNR1 (cannabinoid receptor 1): biochemical pActivity 4.66
